# Rgp1

Organism: Mus musculus
Source: miEAA, miRTarBase mature

microRNAs (2):
mmu-miR-9-5p, mmu-miR-149-5p
